GUCY1A1 (Homo sapiens): relations recorded in curated interaction databases

GUCY1A1 interacts with AGAP1 (BioGRID/HPRD) [PMID 15381706]; ALDH1A3 (BioGRID) [PMID 33961781]; ANKMY2 (IntAct/BioGRID) [PMID 28514442]; ARSF (BioGRID) [PMID 33961781]; CALML5 (BioGRID) [PMID 33961781]; COPS4 (BioGRID) [PMID 24725084]; COPS5 (BioGRID) [PMID 24725084]; CRABP2 (BioGRID) [PMID 33961781]; CSNK2A1 (BioGRID) [PMID 24725084]; EPPK1 (BioGRID) [PMID 33961781]; FGG (BioGRID) [PMID 33961781]; GUCY1B1 (IntAct/BioGRID) [PMID 23505436, 28514442, 31514202, 33961781]; H3-7 (BioGRID) [PMID 33961781]; HAL (BioGRID) [PMID 33961781]; HBB (BioGRID) [PMID 33961781]; HMOX1 (BioGRID) [PMID 33961781]; HNRNPL (BioGRID) [PMID 28611215]; HSP90AA1 (HPRD) [PMID 17873020]; HSPA4 (HPRD) [PMID 17873020]; IKBKG (IntAct/BioGRID) [PMID 21988832]; IVL (BioGRID) [PMID 33961781]; LCP1 (BioGRID) [PMID 33961781]; LGALS7 (BioGRID) [PMID 33961781]; LGALS7B (BioGRID) [PMID 33961781]; MAPK8 (IntAct/BioGRID) [PMID 21988832].
GUCY1A1 interacts with PLA2G4D (BioGRID) [PMID 33961781]; PPL (BioGRID) [PMID 33961781]; S100A7 (BioGRID) [PMID 33961781]; S100A7A (BioGRID) [PMID 33961781]; SART1 (IntAct/BioGRID) [PMID 30021884]; SBSN (BioGRID) [PMID 33961781]; SERPINB3 (BioGRID) [PMID 33961781]; SERPINB4 (BioGRID) [PMID 33961781]; SERPINB5 (BioGRID) [PMID 33961781]; SERPINB7 (BioGRID) [PMID 33961781]; STUB1 (BioGRID/HPRD) [PMID 17873020, 19478201]; SULT2B1 (BioGRID) [PMID 33961781]; TGM3 (BioGRID) [PMID 33961781]; TMEM40 (BioGRID) [PMID 33961781]; TP53 (BioGRID) [PMID 24725084]; TRIM29 (BioGRID) [PMID 33961781]; TYMP (BioGRID) [PMID 33961781].
GUCY1A1 is affected by heme (IntAct) [PMID 2466984, 14681455, 23505436].
GUCY1A1 is in a complex with GUCY1B1 (IntAct/CORUM) [PMID 1683630, 2466984, 14681455, 23505436].